# medulloblastoma SHH activated and TP53 mutant

Organism: Rattus norvegicus
Source: Rat Genome Database disease ontology annotations
Evidence codes: ISO sequence orthology

A medulloblastoma SHH activated that is characterized as a molecular subtype by activation of the sonic hedgehog (SHH) pathway and the presence of TP53 mutations.

Genes annotated directly (2):
- Ddx3x (DEAD-box helicase 3, X-linked): ISO from ClinVar PMID:22722829
- Tp53 (tumor protein p53): ISO from ClinVar PMID:11793474

Identifier: DOID:0080704
Parent terms: is a medulloblastoma SHH activated
